Organism: Xenopus laevis
Source: Gene Ontology annotations
Aspect: molecular function
Evidence codes: IEA electronic annotation

Genes annotated directly: enables, IEA (11):
pde11a.S, pde4b.L, pde4a.S, pde7b.S, pde7a.S, pde7b.L, pde4b.S, pde7a.L, pde4c.S, pde8a.S, pde8a.L

Further genes annotated to more specific terms (1):
pde1a.L

GO term: 3',5'-cyclic-AMP phosphodiesterase activity
Catalysis of the reaction: 3',5'-cyclic AMP + H2O = AMP + H+.
Identifier: GO:0004115
Synonyms: 3',5' cAMP-specific phosphodiesterase activity; 3',5'-cAMP-specific phosphodiesterase activity; 3',5'-cyclic-AMP-specific phosphodiesterase activity; adenosine 3',5'-cyclophosphate-specific phosphodiesterase activity; cAMP-specific phosphodiesterase activity; cyclic AMP-specific phosphodiesterase activity
Parent terms: is a 3',5'-cyclic-nucleotide phosphodiesterase activity
Child terms with annotated genes: calmodulin-activated dual specificity 3',5'-cyclic-GMP, 3',5'-cyclic-AMP phosphodiesterase activity (1)
